Hengel-Maroofian-Schols syndrome
Danio rerio, Alliance of Genome Resources disease annotations

A syndrome characterized by infant or early childhood onset, impaired intellectual development with poor or absent speech, pyramidal signs, microcephaly, short stature, and dysmorphic facial features has material basis in homozygous or compound heterozygous mutation in the BCAS3 gene on chromosome 17q23.

Identifier: DOID:0070408
Synonyms: HEMARS; neurodevelopmental disorder with spasticity, facial dysmorphism, and brain abnormalities
Parent terms: is a autosomal recessive disease; is a syndrome; is a Neurodevelopmental Disorders; is a Muscle Spasticity; is a Craniofacial Abnormalities
Evidence codes: IEA electronic annotation

Associated genes (1):
- bcas3 (BCAS3 microtubule associated cell migration factor): implicated via orthology, IEA based on BCAS3 (Hsa), rudhira (Dme)
